Organism: Rattus norvegicus
Source: Rat Genome Database disease ontology annotations
Evidence codes: ISO sequence orthology

Genes annotated directly (17):
- Ep300 (EP300 lysine acetyltransferase): ISO from ClinVar PMID:15706485
- Pik3ca (phosphatidylinositol-4,5-bisphosphate 3-kinase, catalytic subunit alpha): susceptibility, ISO PMID:20622004
- Pmepa1 (prostate transmembrane protein, androgen induced 1): ISO PMID:11568975
- Wrap53 (WD repeat containing, antisense to TP53): treatment, ISO PMID:22805008
- Pole (DNA polymerase epsilon, catalytic subunit): ISO from ClinVar PMID:25741868
- Mcc (MCC regulator of WNT signaling pathway): ISO from CTD PMID:8071957
- Egfr (epidermal growth factor receptor): ISO from CTD PMID:16839708
- Atm (ATM serine/threonine kinase): ISO from ClinVar PMID:11606401
- Mthfr (methylenetetrahydrofolate reductase): severity, ISO PMID:21865946
- Pik3cb (phosphatidylinositol-4,5-bisphosphate 3-kinase, catalytic subunit beta): disease progression, ISO PMID:25473181
- Mapk8 (mitogen-activated protein kinase 8): ISO PMID:22199996; ISO PMID:23027623
- Apc (APC regulator of WNT signaling pathway): ISO from CTD PMID:11766074
- Nras (NRAS proto-oncogene, GTPase): ISO from CTD PMID:3102434
- Fos (Fos proto-oncogene, AP-1 transcription factor subunit): ISO PMID:21975339
- Tyms (thymidylate synthetase): ISO from CTD PMID:16931962
- Cdkn1b (cyclin-dependent kinase inhibitor 1B): ISO from CTD PMID:15525823
- Muc2 (mucin 2, oligomeric mucus/gel-forming): ISO from CTD PMID:12468628

Further genes annotated to more specific terms (1):
- Ifnb1 (interferon beta 1)

Disease: rectal benign neoplasm
An intestinal benign neoplasm located in the rectum.
Identifier: DOID:1984
Synonyms: neoplasm of rectum; rectal neoplasm; rectal neoplasms; rectal tumor; rectal tumors; rectum neoplasm
Parent terms: is a intestinal benign neoplasm; is a Colorectal Neoplasms
Child terms with annotated genes: anus benign neoplasm (1)
